Organism: Pseudomonas aeruginosa PAO1
Source: Gene Ontology annotations
Aspect: molecular function
Evidence codes: IBA biological aspect of ancestor; IEA electronic annotation

Genes annotated directly (2):
- PA3801 (hypothetical protein): enables, IEA
- PA0333 (hypothetical protein): enables, IBA

Further genes annotated to more specific terms (28):
era, flhF, frr, ftsY, infA, infC, lepA, obg, PA0224, PA0868, PA1323, PA2754, PA3019, PA3040, PA3430, PA4005, PA4473, PA4595, PA4673, PA4753, PA4840, PA4943, PA5195, rbfA, rimM,
rpmA, tig, typA

GO term: protein-containing complex binding
Binding to a macromolecular complex.
Identifier: GO:0044877
Synonyms: protein complex binding
Parent terms: is a binding
Child terms with annotated genes: ribonucleoprotein complex binding (26); actin filament binding (2)
